# Caproic acid

Organism: Homo sapiens
Source: Harmonizome dataset HMDB Metabolites of Enzymes
Set type: metabolite
Association: protein-metabolite associations by manual literature curation
Measurement: association by literature curation

A C6, straight-chain saturated fatty acid. (Chemical Entities of Biological Interest Ontology, CHEBI_30776)

Genes (10):
- CROT (carnitine O-octanoyltransferase)
- ACSM4 (acyl-CoA synthetase medium chain family member 4)
- ACSM2B (acyl-CoA synthetase medium chain family member 2B)
- CPT2 (carnitine palmitoyltransferase 2)
- ACSM2A (acyl-CoA synthetase medium chain family member 2A)
- ACSM5 (acyl-CoA synthetase medium chain family member 5)
- ACSM6 (acyl-CoA synthetase medium chain family member 6)
- ACSM1 (acyl-CoA synthetase medium chain family member 1)
- ACSM3 (acyl-CoA synthetase medium chain family member 3)
- SLC25A20 (solute carrier family 25 member 20)

Link: http://www.hmdb.ca/metabolites/HMDB00535
